# regulation of protein stability

Organism: Sus scrofa
Source: Gene Ontology annotations
Aspect: biological process
Evidence codes: IBA biological aspect of ancestor; IEA electronic annotation; ISS sequence or structural similarity

Any process that affects the structure and integrity of a protein, altering the likelihood of its degradation or aggregation.

Genes annotated directly (2):
- B4GALT5 (beta-1,4-galactosyltransferase 5): involved in, ISS; IEA
- CASP3 (caspase 3): involved in, IEA; ISS

Genes annotated directly: involved in, IBA (41):
A0A286ZRB2 A0A287BGM8 A0A8W4FD34 F1RTE2 I3LMY9 LOC100515534 LOC100626328 LOC110258488 USP1 USP10 USP12 USP13 USP15 USP16 USP18 USP2 USP20 USP21 USP22 USP24 USP25 USP27X USP3 USP30 USP31
USP33 USP34 USP35 USP37 USP38 USP40 USP43 USP44 USP45 USP46 USP47 USP48 USP5 USP50 USP51 USP9X

Genes annotated directly: involved in, IEA (33):
- APTX (aprataxin)
- BAG6 (BAG cochaperone 6)
- CCAR2 (cell cycle and apoptosis regulator 2)
- CD81 (CD81 molecule)
- CDKN2AIP (CDKN2A interacting protein)
- CTSA (cathepsin A)
- DACT1 (dishevelled binding antagonist of beta catenin 1)
- DAD1 (defender against cell death 1)
- DDRGK1 (DDRGK domain containing 1)
- DSG3 (desmoglein 3)
- FBXO4 (F-box protein 4)
- GGA3 (golgi associated, gamma adaptin ear containing, ARF binding protein 3)
- GIPC1 (GIPC PDZ domain containing family member 1)
- GNL3L (G protein nucleolar 3 like)
- HDAC3 (histone deacetylase 3)
- HDAC6 (histone deacetylase 6)
- HSPA8 (heat shock protein family A (Hsp70) member 8)
- INSC (INSC spindle orientation adaptor protein)
- LAMP2 (lysosomal associated membrane protein 2)
- LRRK2 (leucine rich repeat kinase 2)
- MOSMO (modulator of smoothened)
- MUL1 (mitochondrial E3 ubiquitin protein ligase 1)
- NEDD4L (NEDD4 like E3 ubiquitin protein ligase)
- RSC1A1 (regulator of solute carriers 1)
- SIAH3 (siah E3 ubiquitin protein ligase family member 3)
- SREBF1 (sterol regulatory element binding transcription factor 1)
- STUB1 (STIP1 homology and U-box containing protein 1)
- SUGT1 (SGT1 homolog, MIS12 kinetochore complex assembly cochaperone)
- TARDBP (TAR DNA binding protein)
- TERT (telomerase reverse transcriptase)
- TMEM25 (transmembrane protein 25)
- TOMM7 (translocase of outer mitochondrial membrane 7)
- VPS35 (VPS35 retromer complex component)

Genes annotated directly: involved in, IBA; IEA (7):
DDI1, TRIM24, USP19, USP36, USP4, USP7, USP8

Further genes annotated to more specific terms (141):
- A1CF (APOBEC1 complementation factor)
- AAK1 (AP2 associated kinase 1)
- AFM (afamin)
- AHSP (alpha hemoglobin stabilizing protein)
- APOA1 (apolipoprotein A1)
- ATM (ATM serine/threonine kinase)
- ATP1B1 (ATPase Na+/K+ transporting subunit beta 1)
- ATP1B2 (ATPase Na+/K+ transporting subunit beta 2)
- BAG1 (BAG cochaperone 1)
- BAG2 (BAG cochaperone 2)
- BAG3 (BAG cochaperone 3)
- BAG4 (BAG cochaperone 4)
- CALR (calreticulin)
- CAMLG (calcium modulating ligand)
- CBL (Cbl proto-oncogene)
- CBX4 (chromobox 4)
- CCDC88C (coiled-coil domain containing 88C)
- CCNH (cyclin H)
- CCT3 (chaperonin containing TCP1 subunit 3)
- CCT4 (chaperonin containing TCP1 subunit 4)
- CCT7 (chaperonin containing TCP1 subunit 7)
- CCT8 (chaperonin containing TCP1 subunit 8)
- CDC37 (cell division cycle 37, HSP90 cochaperone)
- CDC37L1 (cell division cycle 37 like 1, HSP90 cochaperone)
- CDC73 (cell division cycle 73)
- CDK7 (cyclin dependent kinase 7)
- CEP63 (centrosomal protein 63)
- CFP (complement factor properdin)
- CHEK2 (checkpoint kinase 2)
- CLU (clusterin)
- COA8 (cytochrome c oxidase assembly factor 8)
- COG3 (component of oligomeric golgi complex 3)
- CREB1 (cAMP responsive element binding protein 1)
- CRTAP (cartilage associated protein)
- CRYAA (crystallin alpha A)
- CSN3 (casein kappa)
- CTNND1 (catenin delta 1)
- CTSH (cathepsin H)
- CUL3 (cullin 3)
- D2HGDH (D-2-hydroxyglutarate dehydrogenase)
- DSG1 (desmoglein 1)
- DSP (desmoplakin)
- DVL1 (dishevelled segment polarity protein 1)
- DVL3 (dishevelled segment polarity protein 3)
- EGLN3 (egl-9 family hypoxia inducible factor 3)
- EP300 (E1A binding protein p300)
- EPHA4 (EPH receptor A4)
- FBXL3 (F-box and leucine rich repeat protein 3)
- FLOT2 (flotillin 2)
- FYRD1 (FYRN and FYRC domains INO80 complex interactor 1)
- GAPDH (glyceraldehyde-3-phosphate dehydrogenase)
- GET1 (guided entry of tail-anchored proteins factor 1)
- GLMP (glycosylated lysosomal membrane protein)
- GNAQ (G protein subunit alpha q)
- GPIHBP1 (glycosylphosphatidylinositol anchored high density lipoprotein binding protein 1)
- GPS1 (G protein pathway suppressor 1)
- GTPBP4 (GTP binding protein 4)
- HAPSTR2 (HUWE1 associated protein modifying stress responses 2)
- HCFC1 (host cell factor C1)
- HIP1 (huntingtin interacting protein 1)
- HIP1R (huntingtin interacting protein 1 related)
- HSP90AA1 (heat shock protein 90 alpha family class A member 1)
- HSP90AB1 (heat shock protein 90 alpha family class B member 1)
- HSPB1 (heat shock protein family B (small) member 1)
- HSPD1 (heat shock protein family D (Hsp60) member 1)
- HTT (huntingtin)
- HYPK (huntingtin interacting protein K)
- KDM8 (lysine demethylase 8)
- LAMP1 (lysosomal associated membrane protein 1)
- MARCHF7 (membrane associated ring-CH-type finger 7)
- MCM8 (minichromosome maintenance 8 homologous recombination repair factor)
- MDM2 (MDM2 proto-oncogene)
- MFSD1 (major facilitator superfamily domain containing 1)
- MSX1 (msh homeobox 1)
- MT3 (metallothionein 3)
- MTMR9 (myotubularin related protein 9)
- MYLIP (myosin regulatory light chain interacting protein)
- NAA30 (N-alpha-acetyltransferase 30, NatC catalytic subunit)
- NLK (nemo like kinase)
- NOP53 (NOP53 ribosome biogenesis factor)
- NR1D1 (nuclear receptor subfamily 1 group D member 1)
- OTUD3 (OTU deubiquitinase 3)
- P3H1 (prolyl 3-hydroxylase 1)
- PAK4 (p21 (RAC1) activated kinase 4)
- PDCD10 (programmed cell death 10)
- PDCL3 (phosducin like 3)
- PEX19 (peroxisomal biogenesis factor 19)
- PEX6 (peroxisomal biogenesis factor 6)
- PHB1 (prohibitin 1)
- PIK3R1 (phosphoinositide-3-kinase regulatory subunit 1)
- PIM1 (Pim-1 proto-oncogene, serine/threonine kinase)
- PIM2 (Pim-2 proto-oncogene, serine/threonine kinase)
- PIN1 (peptidylprolyl cis/trans isomerase, NIMA-interacting 1)
- PINK1 (PTEN induced kinase 1)
- PLPP3 (phospholipid phosphatase 3)
- PPIB (peptidylprolyl isomerase B)
- PPP1R10 (protein phosphatase 1 regulatory subunit 10)
- PRKRA (protein activator of interferon induced protein kinase EIF2AK2)
- PRNP (prion protein)
- PTGES3 (prostaglandin E synthase 3)
- RAB21 (RAB21, member RAS oncogene family)
- RABL3 (RAB, member of RAS oncogene family like 3)
- RAD23A (RAD23 homolog A, nucleotide excision repair protein)
- RASSF2 (Ras association domain family member 2)
- RNF139 (ring finger protein 139)
- RPL23 (ribosomal protein L23)
- RTN4 (reticulon 4)
- SAXO1 (stabilizer of axonemal microtubules 1)
- SEC16A (SEC16 homolog A, endoplasmic reticulum export factor)
- SERF1B (small EDRK-rich factor 1B)
- SIRT6 (sirtuin 6)
- SMAD7 (SMAD family member 7)
- SNCA (synuclein alpha)
- SOX17 (SRY-box transcription factor 17)
- SOX4 (SRY-box transcription factor 4)
- SPPL2C (signal peptide peptidase like 2C)
- SRC (SRC proto-oncogene, non-receptor tyrosine kinase)
- STK4 (serine/threonine kinase 4)
- STX12 (syntaxin 12)
- STXBP4 (syntaxin binding protein 4)
- SYVN1 (synoviolin 1)
- TAF9 (TATA-box binding protein associated factor 9)
- TAF9B (TATA-box binding protein associated factor 9b)
- TCP1 (t-complex 1)
- TELO2 (telomere maintenance 2)
- TESC (tescalcin)
- TMC6 (transmembrane channel like 6)
- TMC8 (transmembrane channel like 8)
- TMEM88 (transmembrane protein 88)
- TNIP2 (TNFAIP3 interacting protein 2)
- TRIM21 (tripartite motif containing 21)
- TRIM39 (tripartite motif containing 39)
- TRIM44 (tripartite motif containing 44)
- TSC1 (TSC complex subunit 1)
- TSPAN1 (tetraspanin 1)
- TYROBP (transmembrane immune signaling adaptor TYROBP)
- UFL1 (UFM1 specific ligase 1)
- UTP25 (UTP25 small subunit processome component)
- WFS1 (wolframin ER transmembrane glycoprotein)
- WNT10B (Wnt family member 10B)
- ZSWIM7 (zinc finger SWIM-type containing 7)

Identifier: GO:0031647
Parent terms: is a regulation of biological quality
Child terms with annotated genes: protein destabilization (24); protein stabilization (133)
